Organism: Schizosaccharomyces pombe
Source: Gene Ontology annotations
Aspect: molecular function
Evidence codes: IBA biological aspect of ancestor; IEA electronic annotation

Genes annotated directly (1):
- nnr2 (NADHX dehydratase Nnr2): enables, IEA; IBA

GO term: ATP-dependent NAD(P)H-hydrate dehydratase activity
Catalysis of the reaction: (6S)-6beta-hydroxy-1,4,5,6-tetrahydronicotinamide adenine dinucleotide + ATP = ADP + H+ + NAD(P)H + phosphate.
Identifier: GO:0047453
Synonyms: ATP-dependent H(4)NAD(P)OH dehydratase activity; ATP-dependent H4NAD(P)OH dehydratase activity
Parent terms: is a hydro-lyase activity
